thyrotropin-releasing hormone activity
Mus musculus, Gene Ontology annotations

The action characteristic of thyrotropin-releasing hormone (TRH), a hormone released by the mammalian hypothalamus into the hypophyseal-portal circulation in response to neural and/or chemical stimuli. Upon receptor binding, TRH increases the secretion of thyroid-stimulating hormone by the anterior pituitary.

Identifier: GO:0008437
Synonyms: thyrotropin releasing hormone activity; TRH activity
Parent terms: is a hormone activity
Aspect: molecular function
Evidence codes: IBA biological aspect of ancestor; IEA electronic annotation; ISO sequence orthology

Genes annotated directly (1):
- Trh (thyrotropin releasing hormone): enables, IEA; IBA; ISO; ISO PMID:1323011
